Organism: Canis lupus familiaris
Source: Gene Ontology annotations
Aspect: biological process
Evidence codes: IBA biological aspect of ancestor; IEA electronic annotation

Genes annotated directly (3):
- EXOSC9 (exosome component 9): involved in, IBA; IEA
- EXOSC7 (exosome component 7): involved in, IBA; IEA
- EXOSC8 (exosome component 8): involved in, IEA

GO term: U1 snRNA 3'-end processing
Any process involved in forming the mature 3' end of a U1 snRNA molecule.
Identifier: GO:0034473
Synonyms: U1 snRNA 3' end processing
Parent terms: is a snRNA 3'-end processing
